HSP90-CDC37 chaperone complex
Homo sapiens, Gene Ontology annotations

A protein kinase chaperone complex required for the proper folding, maturation and stabilization of target proteins (mostly signaling protein kinases, some steroid hormone receptors), usually during or immediately after completion of translation. The highly conserved, phosphorylated CDC37-Ser13 (vertebrates) or cdc37-Ser14 (yeast) is essential for complex assembly and target protein binding. CDC37-Ser13 (Ser14) is phosphorylated by Casein kinase II (CK2), which in turn is a target of CDC37 creating a positive feedback loop. Complex binding also prevents rapid ubiquitin-dependent proteosomal degradation of target proteins.

Identifier: GO:1990565
Parent terms: is a protein folding chaperone complex; part of cytoplasm
Aspect: cellular component
Evidence codes: IBA biological aspect of ancestor; IDA direct assay; IEA electronic annotation; IPI physical interaction

Genes annotated directly (4):
- CDC37 (cell division cycle 37, HSP90 cochaperone): part of, IPI PMID:19073599; IDA PMID:21855797; IBA; IEA
- HSP90AA1 (heat shock protein 90 alpha family class A member 1): part of, IPI PMID:19073599; IEA
- HSP90AB1 (heat shock protein 90 alpha family class B member 1): part of, IDA PMID:21855797; IEA
- HSP90AB3P (heat shock protein 90 alpha family class B member 3, pseudogene): part of, IEA
